PYRIDOXINE HYDROCHLORIDE
Homo sapiens, DSigDB

Evidence: text mining of abstracts

Genes named with it (26):
- IL6 (interleukin 6): PMID 24895310, 20414027, 24183308, 24355940, 24355940, 23735822
- HBB (hemoglobin subunit beta): PMID 23204154, 24385027, 21217197, 20520975, 24606657
- INS (insulin): PMID 20170713, 20655360, 23001013, 23813101, 20868513, 23392542
- NPHS1 (NPHS1 adhesion molecule, nephrin): PMID 22699427, 22698901, 24206934, 23438422, 20302646, 24744215
- TRAPPC9 (trafficking protein particle complex subunit 9): PMID 21388451, 21609363, 21563680, 22816281, 22335011, 22810212
- PDX1 (pancreatic and duodenal homeobox 1): PMID 24748553, 23250626, 24505140, 24895310, 21288732, 20675613
- TNF (tumor necrosis factor): PMID 21462331, 21462331, 22192524, 21609512, 24677823, 24353835
- P2RY2 (purinergic receptor P2Y2): PMID 21078590, 20170713, 20655360, 20868513, 24593783, 24593783
- CSF2 (colony stimulating factor 2): PMID 23419474, 24100244, 23430561, 23430870, 21704546, 20505134
- OAT (ornithine aminotransferase): PMID 24082780, 20873161, 21035079, 23382768, 24355692
- AGT (angiotensinogen): PMID 24797341, 24385516, 23494551, 22201765, 22201765, 20713123
- CYREN (cell cycle regulator of NHEJ): PMID 19588165, 22688935, 20414027, 23454488, 24205692, 23226492
- CBS (cystathionine beta-synthase): PMID 20567906, 23733603, 24211323, 20308073, 23913011
- GPX1 (glutathione peroxidase 1): PMID 23316758, 20170713, 23811105, 19680705, 24818025, 21530095
- PDXP (pyridoxal phosphatase): PMID 22242896, 24321736, 23622403, 23444286, 23039077, 20919991
- GAD2 (glutamate decarboxylase 2): PMID 22431394, 22088923, 22088923, 22088923, 21207138
- MTRR (5-methyltetrahydrofolate-homocysteine methyltransferase reductase): PMID 20099281, 22005284, 22961839, 20960050, 24377513, 23913011
- ALDH7A1 (aldehyde dehydrogenase 7 family member A1): PMID 21733724, 23622403, 20554659, 20887371, 24184718, 23376216
- MTR (5-methyltetrahydrofolate-homocysteine methyltransferase): PMID 25077345, 24639841, 20960050, 24377513, 21834785
- MTHFR (methylenetetrahydrofolate reductase): PMID 23548740, 21482894, 23285094, 25012419, 20374299, 22848014
- PDXK (pyridoxal kinase): PMID 24699755, 22925123, 24601602, 23334322, 23860900, 22088923
- ALB (albumin): PMID 21692873, 23285094, 20376172, 21951464, 21951464, 21623471
- ATP8A2 (ATPase phospholipid transporting 8A2): PMID 24601602, 20639122, 23314545, 22857512, 24593783
- POMC (proopiomelanocortin): PMID 20824826, 24205692, 22581010, 24571117, 24504827, 23735822
- TNFAIP1 (TNF alpha induced protein 1): PMID 21515941, 24424708, 23306462, 21369667, 20411451, 23204154
- PNPO (pyridoxamine 5'-phosphate oxidase): PMID 23622403, 24739647, 24739647, 20184790, 24114605, 21182989
